Organism: Homo sapiens
Source: DSigDB
Evidence: text mining of abstracts

Genes named with it (58):
- INS (insulin): PMID 23099484, 21364465, 21127808, 24524372, 24231106, 24337155
- GPX1 (glutathione peroxidase 1): PMID 19954813, 20526953, 20202670, 24140687, 23440439, 23644946
- HOXD13 (homeobox D13): PMID 22153485, 22092870, 22929296, 21168887, 21594673, 22560183
- MPO (myeloperoxidase): PMID 21308601, 24453894, 20067832, 20843536, 23586993
- TTR (transthyretin): PMID 20426459, 23551254, 19806282, 22859314, 21357386, 21842831
- RYR1 (ryanodine receptor 1): PMID 20384371, 23827775, 23827775, 22534141, 19931307, 24385416
- AATF (apoptosis antagonizing transcription factor): PMID 22626623, 22626623, 22772567, 23233353, 22218107
- NR3C1 (nuclear receptor subfamily 3 group C member 1): PMID 21843587, 23537661, 21782008, 21681646, 24378064
- EREG (epiregulin): PMID 22747818, 20924025, 22119029, 20060147, 20542073, 20623170
- SOD1 (superoxide dismutase 1): PMID 24951996, 22580158, 20446149, 19914309, 24378064
- CYP2C8 (cytochrome P450 family 2 subfamily C member 8): PMID 21706890, 24490950, 24628413, 22024592, 23336137, 24324085
- GSTK1 (glutathione S-transferase kappa 1): PMID 24119442, 20619832, 22580158, 21373924, 22542669, 24378064
- ROS1 (ROS proto-oncogene 1, receptor tyrosine kinase): PMID 22127757, 21504788, 23290946, 22406624, 24278597, 25090023
- SLC52A2 (solute carrier family 52 member 2): PMID 23770461, 22223399, 22223399, 24236133, 22664347, 20005886
- ESR1 (estrogen receptor 1): PMID 23137989, 21843587, 21357386, 23557136, 21664404, 21693151
- TNF (tumor necrosis factor): PMID 21745392, 23099484, 20562055, 24427296, 21127808, 24083809
- OPTN (optineurin): PMID 20416326, 24521260, 22326254, 21748531, 24837163, 22768323
- NR4A3 (nuclear receptor subfamily 4 group A member 3): PMID 22509601, 23434079, 21550625, 20875653, 24668023, 21550169
- IL6 (interleukin 6): PMID 21745392, 20691776, 20691776, 24521260, 24711995, 23333656
- AHR (aryl hydrocarbon receptor): PMID 21464466, 24490950, 22004969, 23850706, 20435334, 22410624
- REXO1L1P (REXO1 like 1, pseudogene): PMID 23041371, 21373924, 22341399, 21549412, 21377543, 24095956
- CPB1 (carboxypeptidase B1): PMID 20229989, 20422681, 24115272, 23406483, 20602524, 20574914
- PTK2B (protein tyrosine kinase 2 beta): PMID 20388583, 21196189, 25090023, 24960055, 20399244
- AKR1B1 (aldo-keto reductase family 1 member B): PMID 23582771, 23664479, 21843587, 21300381, 24053684, 22332662
- HEBP1 (heme binding protein 1): PMID 23417440, 23417440, 23329125, 24231106, 22521609, 24709675
- CYGB (cytoglobin): PMID 22776768, 21702340, 23858792, 23494683, 22024592, 24467194
- MIA3 (MIA SH3 domain ER export factor 3): PMID 24521260, 24355420, 22129735, 20106901, 20702594, 23196670
- PAH (phenylalanine hydroxylase): PMID 22516712, 21226526, 21907387, 23820194, 20080282, 20306139
- ATP8A2 (ATPase phospholipid transporting 8A2): PMID 21424327, 22615911, 20169435, 23518471, 24618583
- KRT6B (keratin 6B): PMID 20138284, 20138643, 20426459, 20645200, 20445853, 20483449
- ACHE (acetylcholinesterase (Yt blood group)): PMID 22645008, 23041371, 20617547, 24140687, 22527006, 20445868
- MYH7 (myosin heavy chain 7): PMID 24047546, 20523919, 23953437, 24548649, 19763679
- CFD (complement factor D): PMID 20578700, 23568910, 21919189, 21978366, 20398940, 23395527
- CASP3 (caspase 3): PMID 21291966, 22101238, 24726520, 21693630, 24279180, 24216299
- TLX1NB (TLX1 neighbor): PMID 20830323, 24055026, 24289454, 22765049, 22692365, 21216434
- PLEC (plectin): PMID 20089337, 23973539, 22356752, 20345094, 22436338, 24682712
- CBL (Cbl proto-oncogene): PMID 21913657, 24427296, 24812009, 24812009, 23582132
- FLVCR1 (FLVCR choline and heme transporter 1): PMID 22410621, 21696136, 24380702, 21550625, 24492155, 21339004
- SLC7A1 (solute carrier family 7 member 1): PMID 21413737, 22852355, 24951996, 19954813, 21235174, 24579530
- CAV3 (caveolin 3): PMID 20406653, 22363745, 22363745, 19608276, 24709675, 24709675
- PRG4 (proteoglycan 4): PMID 20619832, 19939474, 23924579, 24012475, 25090620, 20797403
- HSD17B1 (hydroxysteroid 17-beta dehydrogenase 1): PMID 24380771, 23714247, 23872249, 23807727, 20709354, 19627379
- KRT5 (keratin 5): PMID 21463880, 20226477, 22432259, 20598718, 20860975, 20383374
- ECD (ecdysoneless cell cycle regulator): PMID 21647350, 21435684, 23403145, 23830121, 21340456, 21633841
- DDT (D-dopachrome tautomerase): PMID 22526993, 21739282, 23044031, 24488522, 20299073, 22513361
- BBS9 (Bardet-Biedl syndrome 9): PMID 24837417, 20152422, 24361859, 21094512, 22673809
- LDHA (lactate dehydrogenase A): PMID 21703742, 22615911, 23859898, 20171977, 21745595, 21745595
- SLC25A20 (solute carrier family 25 member 20): PMID 23770461, 23457121, 19931307, 22406624, 21571002, 24812009
- TRAPPC9 (trafficking protein particle complex subunit 9): PMID 24112654, 24191584, 21495631, 20579489, 21186045, 20812619
- FLT3LG (fms related receptor tyrosine kinase 3 ligand): PMID 21250456, 24530594, 20163825, 21509807, 20096443
- ACKR5 (atypical chemokine receptor 5): PMID 20416326, 24582691, 22521609, 21130106, 21130106, 23397585
- CYP2B6 (cytochrome P450 family 2 subfamily B member 6): PMID 22817616, 22987612, 22315591, 24926919, 22026639, 24107130
- ALB (albumin): PMID 24633763, 23416474, 24513710, 24513710, 22955047, 21903210
- SLC6A3 (solute carrier family 6 member 3): PMID 21425352, 20819908, 20014829, 23287494, 21571002, 20861069
- OCLN (occludin): PMID 23650126, 23567221, 20299304, 20064788, 23155198
- PLXNA3 (plexin A3): PMID 21465634, 23053646, 22913231, 20691969, 22739542, 21826381
- VCAM1 (vascular cell adhesion molecule 1): PMID 20406653, 20406653, 19608276, 22521609, 24709675
- SLC26A1 (solute carrier family 26 member 1): PMID 22145075, 24231106, 24231106, 22521609, 22521609, 22341399

Compound: Fenson
